# Syntaxins (STX)

Organism: Homo sapiens
Source: HGNC gene groups

Syntaxins are a family of membrane integrated Q-SNARE proteins participating in exocytosis.

Members (16):
- STX10 (syntaxin 10)
- STX11 (syntaxin 11)
- STX12 (syntaxin 12)
- STX16 (syntaxin 16)
- STX17 (syntaxin 17)
- STX18 (syntaxin 18)
- STX19 (syntaxin 19)
- STX1A (syntaxin 1A)
- STX1B (syntaxin 1B)
- STX2 (syntaxin 2)
- STX3 (syntaxin 3)
- STX4 (syntaxin 4)
- STX5 (syntaxin 5)
- STX6 (syntaxin 6)
- STX7 (syntaxin 7)
- STX8 (syntaxin 8)

Identifier: HGNC group 818
Parent terms: subgroup of SNAREs
